Set: weibel-palade body
Species: Homo sapiens
Database: Harmonizome dataset COMPARTMENTS Curated Protein Localization Evidence Scores
Description: A large, elongated, rod-shaped secretory granule characteristic of vascular endothelial cells that contain a number of structurally and functionally distinct proteins, of which the best characterized are von Willebrand factor (VWF) and P-selectin. Weibel-Palade bodies are formed from the trans-Golgi network in a process that depends on VWF, which is densely packed in a highly organized manner, and on coat proteins that remain associated with the granules. Upon cell stimulation, regulated exocytosis releases the contained proteins to the cell surface, where they act in the recruitment of platelets and leukocytes and in inflammatory and vasoactive responses. (Gene Ontology, GO_0033093)
Set type: cellular component
Association: protein-cellular component associations by integrating evidence from manual literature curation
Measurement: association by literature curation

Genes (2):
- VWF (von Willebrand factor)
- ECE1 (endothelin converting enzyme 1)
